Disease: Cole-Carpenter Syndrome 1
Species: Homo sapiens
Database: Rat Genome Database disease ontology annotations
Description: A syndrome characterized by bone fragility, craniosynostosis, ocular proptosis, hydrocephalus, and distinctive facial features. (OMIM)
Identifier: DOID:9009043
Synonyms: CLCRP1; P4HB-RELATED DISORDERS
Parent terms: is a Cole-Carpenter syndrome
Evidence codes: IAGP association of genotype and phenotype

Genes annotated directly (1):
- P4HB (prolyl 4-hydroxylase subunit beta): IAGP from ClinVar; IAGP from OMIM; IAGP from ClinVar PMID:25683117; 2 more
